Early-onset generalized limb-onset dystonia
Homo sapiens, Orphanet rare diseases and associated genes

A rare movement disorder characterized by involuntary, repetitive, sustained muscle contractions or postures that typically begins in a single limb and, in most individuals, followed by progressive involvement of other limbs and the trunk, typically sparing the cranial and cervical region.

Identifier: ORPHA:256
Parent terms: is a Generalized isolated dystonia

Associated genes (3):
- SHQ1 (SHQ1, H/ACA ribonucleoprotein assembly factor): disease-causing germline mutation(s), PMID:34542157
- TOR1A (torsin family 1 member A): disease-causing germline mutation(s), PMID:20301665
- EIF2AK2 (eukaryotic translation initiation factor 2 alpha kinase 2): disease-causing germline mutation(s), PMID:33236446
